Organism: Homo sapiens
Source: DisGeNET, all sources
Class: Finding

Score 0.1 to 0.3 (407):
ABCA4, ACTB, ACTG2, ADSL, AGA, AHR, AKT1, ARL3, ATIC, ATRX, KIF1A, BBS2, BMP2, BRCA1, BRAF, BUB1B, CA4, CDH11, CHN1, CNGB1, CNGA1, COL1A1, COL2A1, COL11A1, COL11A2,
CRX, CSNK2A1, CTNNB1, DDX3X, DHCR7, DHCR24, DYNC1I2, DNMT3B, DOCK3, SLC26A2, DVL1, DVL3, MEGF8, ERF, EXT1, EXT2, EYA1, ACSL4, FBN1, GPC4, FGD1, FGF3, FGF8, FGFR1, FGFR3,
FGFR2, FH, FLI1, FLII, MTOR, FZD2, GAS1, GBA1, GCK, GJA1, GJB2, GPC3, GLI2, GLI3, GNAO1, GNS, GUCA1B, H3-3A, HIC1, HRAS, IDH3A, IDH3B, IDUA, IMPDH1, INS,
INPPL1, PDX1, KCNA1, KCNJ8, KCNJ11, KIF11, KIF22, KRAS, LFNG, LTBP3, MAB21L1, MAK, MEF2C, MID1, MITF, KMT2A, MYCN, NEK2, NEUROD2, NFIA, NFIB, NFIX, TONSL, NODAL, NOTCH2,
NPHP1, NRL, ROR2, PAFAH1B1, PAH, PAK3, PAX1, PBX1, PDE4D, PDE6A, PDE6G, PDE6B, PDHA1, PEX1, PEX6, PEX10, PEX12, PEX13, PEX14, PIGA, PMM2, POU1F1, PPP1CB, PPP2R1A, PRKAR1A,
MAP2K1, MAP2K2, PTCH1, PTEN, PTH1R, PEX19, PEX2, PEX5, RAC1, RAD21, RAF1, RBP3, PRPH2, RGR, RHO, RLBP1, RMRP, ROM1, RP9, RP1, RP2, RPGR, RPE65, RPS6KA3, SAG,
SC5D, SCN2A, SCN4A, SHH, SIX3, SKI, SLC6A9, SMARCA2, SMARCA4, SMARCB1, SMARCC2, SMS, SOS1, SOX4, SOX11, CDKL5, STXBP1, ABCC8, MAP3K7, TBX6, TCF4, CRIPTO, TGIF1, TUB, TULP1,
USH2A, CLRN1, BEST1, WNT5A, YWHAE, ZIC2, AIMP2, SHOC2, IFT88, RBM10, SMC1A, ARID1A, TRRAP, GNPAT, OFD1, PPM1D, PEX3, CNTNAP1, CASK, CDK13, GPAA1, PEX11B, PROM1, FOXH1, PLOD3,
PIGQ, SMC3, PRPF4, PRPF3, AIFM1, LRAT, CRLF1, TRIP11, ZNHIT3, EFTUD2, LONP1, COG1, PEX16, CRIPT, ECEL1, ADAMTS3, SKIC3, ADAMTSL2, CEP104, IFT140, HDAC4, TMEM94, DHX38, KIAA0586, CUL7,
ZBTB24, KIAA0753, FIG4, MAFB, RBM8A, AMMECR1, NR2E3, ABCC9, GPC6, CERT1, LRPPRC, TOPORS, CD96, IRX5, APC2, MERTK, PIBF1, SEC23A, DEAF1, PRPF8, DLL3, PLK4, RAI1, WDR4, POLR3A,
MAN1B1, PNKP, RAB3GAP1, RAB18, SNRNP200, KDM1A, ZNF423, IQSEC2, POGZ, MAPK8IP3, KATNIP, CAMTA1, SATB2, RPGRIP1L, OBSL1, ARHGEF18, CRB1, CLCF1, ATP6V0A2, PIGN, ARL2BP, KCNE5, PRPF6, RAB3GAP2, FSCN2,
NIPBL, SIN3A, PARS2, SETBP1, AUTS2, PRPF31, IFT172, SLC17A5, B9D1, TUBGCP4, DLL1, SETD2, ANKRD11, PYCR2, SCAPER, CDON, IMPG2, PAM16, GMNN, IFT52, IER3IP1, PIGP, TMEM216, TMEM138, PIGT,
SUFU, AHI1, MKS1, RNF125, TMEM70, PHIP, SETD5, POMGNT1, PEX26, FRMD4A, VAC14, IFT122, NGLY1, SPATA7, KIZ, HDAC8, ZC4H2, KLHL7, SMG9, INPP5E, FAM20C, KIF15, ADGRG6, SNX14, TBC1D24,
HECW2, WDR35, CC2D2A, KIAA1549, SLC7A14, WDR19, AGBL5, ALX4, PIEZO2, XYLT1, SEMA4A, NSD1, NXN, TMEM237, CPLANE1, FTO, GNPTAB, TMEM231, TCTN1, SLC25A22, ZNF408, EHMT1, CSPP1, TCTN2, ALG13,
DHDDS, CEP290, ARMC9, WDR26, KLHL15, TRIM8, CCDC8, ARL6, FAM161A, BLTP1, ANTXR1, COL25A1, HES7, DISP1, PIGY, TUBGCP6, UBE3B, SLC25A46, TMEM67, CDHR1, REEP6, MARS2, TBCK, CEP41, IFT43,
TWIST2, ANTXR2, TTC8, CANT1, TBC1D20, DIS3L2, ZNF513, RIPPLY2, HGSNAT, B3GLCT, RDH12, MESP2, SIK1, CEP120, KCTD7, CFAP418, ARX, ARID2, ARL13B, TAPT1, HYLS1, EBF3, UNC80, SUMF1, NEXMIF,
EYS, CERKL, PCARE, MYMK, PRCD, RNU4ATAC, OCLN

Disease: Anteverted nostril
UMLS: C1840077
